Metabolism: other
Caenorhabditis elegans, WormCat

Genes (189):
C01B10.9 C05C10.3 pdpr-1 hacl-1 nit-1 mpst-6 ldp-1 Y50D4C.6 acsd-1 nceh-1 acdh-13 F37A4.1 dyc-1 C05D12.1 ZK742.3 mpst-3 F13H10.5 tpk-1 F32D8.13 pamn-1 W09D6.1 ate-1 R119.3 F49E10.2 bpl-1
C49A9.10 T09B9.1 VF13D12L.3 Y9C9A.16 F48E8.3 K10B4.1 W03G11.3 C35D10.6 ZK669.3 C02D5.2 mpst-5 C44E12.1 R07E5.4 abhd-11.2 scly-1 T28A11.13 qns-1 Y50D4B.2 F26A3.1 C07D8.5 ZK287.1 T24C12.3 pps-1 hdl-2 T28H10.1
png-1 F40B5.2 abhd-11.1 F45E1.4 tpi-1 Y62E10A.6 K07C5.2 K08B12.3 pxn-1 fdps-1 ribo-1 ZK697.8 C09D4.4 C17G10.1 F42A10.9 Y41E3.18 C55A6.3 Y71G12A.4 uda-1 phkg-1 paf-1 gbh-1 rad-8 lgx-1 afmd-2
F17C8.9 B0395.3 mpst-2 ZK892.4 ZK669.2 upb-1 pgal-1 Y105C5B.9 F39B2.3 F47B7.2 aco-1 F42F12.4 mrpl-44 T04G9.4 mpst-4 moma-1 mif-1 tdpo-1 fre-1 nmad-1 T04A11.1 enpp-1 sul-3 sacm-1L F20D6.11
trxr-1 F22F7.2 pdp-1 bpnt-1 K09A9.6 lias-1 bcmo-2 lmd-3 trxr-2 K02A2.1 F37C4.6 C13B4.1 nol-53 sul-2 ZK829.7 suox-1 F42G2.7 ZK742.4 Y38H6C.16 F53F1.3 M106.3 fahd-1 R06C7.6 T22B7.3 cah-6
F17A9.5 bca-2 mig-38 sul-1 T10H10.2 F37H8.5 acdh-4 cest-4 gfrp-1 M03A1.8 hpo-15 acdh-11 mpst-1 nanp-1 Y49E10.4 C07D8.6 pxn-2 rfk-1 ssu-1 C27D8.4 efsc-1 lhpp-1 F11C1.10 mpst-7 C31H5.1
F37B12.3 adsl-1 cest-10 C45E5.1 K07E1.1 bus-5 C01G5.5 acdh-5 C08E8.2 cest-13 ZK550.6 aho-3 cest-2.3 hpo-19 ptps-1 Y55D5A.3 homt-1 trx-5 F44E2.6 C01H6.4 C50B6.9 sup-18 Y92H12BR.7 pcbd-1 amx-2
idi-1 C05D11.5 cest-27 sahd-1 bcmo-1 lpl-1 F11C1.4 acds-10 chdh-1 acdh-3 dhgd-1 F16F9.4 H04M03.3 C14E2.4
